# histone H3K18 ubiquitin ligase activity

Organism: Mus musculus
Source: Gene Ontology annotations
Aspect: molecular function
Evidence codes: IDA direct assay; IEA electronic annotation; ISO sequence orthology

Catalysis of the transfer of a ubiquitin molecule to histone 3 at the lysine-18 residue.

Genes annotated directly (1):
- Uhrf1 (ubiquitin-like, containing PHD and RING finger domains, 1): enables, IDA PMID:26065575; IDA (part of protein localization to chromatin) PMID:29053958; IEA; ISO

Identifier: GO:0140248
Parent terms: is a histone H3 ubiquitin ligase activity
